Gene set: temporal lobe
Species: Homo sapiens
Database: Harmonizome dataset TISSUES Experimental Tissue Protein Expression Evidence Scores
Description: One of the two parietal lobes of the brain located behind the frontal lobe at the top of the brain. Parietal Lobe, Right - Damage to this area can cause visuo-spatial deficits (for example, the patient may have difficulty finding their way around new, or even familiar, places). Parietal Lobe, Left - Damage to this area may disrupt a patient's ability to understand spoken and/or written language. The parietal lobes contain the primary sensory cortex which controls sensation (touch, pressure). Behind the primary sensory cortex is a large association area that controls fine sensation (judgment of texture, weight, size, shape). (BRENDA Tissue and Enzyme Source Ontology, BTO_0001355)
Set type: tissue
Association: protein-tissue associations by integrating evidence from experimental studies
Measurement: association by data aggregation

Genes (710):
DLG4, GFAP, TOMM20, FOXC1, TMSB4XP4, SEPTIN3, RAB3A, TPI1, HSP90AB1, CKB, ARF3, ATP1B2, PTGIR, PTGDS, TUBA4A, EEF1A2, FTH1, PTMS, HSPA8, STXBP1, APLP1, CLU, COX6A1, PCSK1N, MBP,
CST3, NPM1, NEFL, NRGN, PSAP, RPL41, RPL10, UBC, UBB, ENO2, ACTB, TSPYL1, MRFAP1, EEF2, OMG, FUS, ALDOC, NUCLEOLIN, PEA15, GBX2, MAP1B, PLP1, SLC17A7, SLC22A17, TUBB,
DPYSL2, PCDH9, ATP1A3, GDI1, NRN1, SORT1, SPMIP2, MUC2, SCG3, DNAJC6, BYSL, PGAM4, AKAP1, LCE1D, C1orf56, H2AC12, LDOC1, CELF2, ERG28, CD14, LDHA, JUND, JUNB, MADD, PRICKLE1,
PPP1R9B, CUTA, ATP6V1B2, HPCAL4, DDB1, PTMAP7, NHP2, SRI, ATP6V1F, ATP6V1A, NFE2L1, MLLT11, ATP6V0E2, SOX9, CAMKV, CFL1, RAD23A, CFL2, INHBB, BSG, GOLGA7, TRAP1, CSRP1, SPOCK2, SLC6A1,
MAPRE3, SRSF6, NDRG4, SEPTIN4, SEPTIN7, NDRG3, NDRG2, NDRG1, GJA1, RETSAT, SARAF, UQCRC1, ST13, CRYAB, EML6, WASF3, PLEKHB1, VAMP2, MOAP1, ALYREF, COA3, PSIP1, MEA1, YWHAZ, SIRT2,
SNAP25, DOCK3, GABRA1, PGAM1, FABP7, RPL27A, ATP1B1, TOB1, ATN1, EIF5, NDUFA8, RPL39, ZNF518B, CACNB3, EIF4G2, FSCN1, GAPDH, GNAO1, PNRC2, RPL34, RPL35, RPL32, COXFA4, TSC22D1, SARS1,
BSN, INA, GPI, ATF4, RPL30, CA11, OLFM1, PDIA3, RUNDC3A, PJA2, SRP14, PNMA1, MDH1, MDH2, MTSS2, DDN, MAP7D1, GABBR2, CAPNS1, GLUD1, GLUD2, NBEA, PCDHB6, RAMAC, RTN3,
RTN4, SLC25A3, DYNC1H1, SLIRP, PHF24, RPLP0, RPLP1, NUDT4, CLPTM1, AP3D1, HEXIM1, NSMF, DDR1, CRMP1, UNC13A, USF2, NF1, VSTM2A, MATR3, PID1, NME7, LMO3, NUP210L, RPL13A, RPS9,
TTR, PPP2R2C, HSPA9, NNAT, HSP90AA1, DSTN, RASD1, TSPAN7, RPS4X, SLC25A6, KIF5A, VDAC1, RPS2, RPS3, RPS5, TPRG1L, USP48, KIF5C, KIF5B, SCAMP5, CYC1, SYT11, TRIM37, CNTN1, ARL8A,
WBP11, PABPC1L2A, HSBP1, DDX17, ATP6V1G2, RTL8C, GPM6A, LY6E, BHLHE41, NCDN, ST6GALNAC6, DYNLRB1, TAF10, RPS27A, GPM6B, PGRMC1, RPSA, TMOD2, PRRC2A, PRRC2B, STUB1, APLP2, PIP5K1C, CADM3, TPT1,
LDB1, CLDN11, FKBP8, SPTAN1, ALDOA, MT3, MYO5A, LINGO1, BLCAP, PI4KA, EIF4B, EIF4H, SPCS2, PDS5B, ADD1, CNIH2, SF3B2, SLC1A2, ATCAY, RPL21, RPL26, RPL28, STX1A, STX1B, DPP7,
SUMO3, CNP, DUSP3, TECR, STMN3, STMN1, GOT1, GOT2, RPL29, CDK4, AGT, AP2M1, PARK7, DHCR24, RAB11B, COX6B1, PCDHB13, EIF4A2, MEG3, MAL, ARF1, MIR1244-1, ZIC3, POLR2A, POLR2E,
PA2G4, TMSB4XP8, PAK1, CLIP3, PTPRN, PTPRS, SULT4A1, NCAN, AAK1, TMEM59L, CLTC, ATP9A, NDUFS3, AHNAK, IFITM2, ATP6AP1, ATP6AP2, RRAGA, RPS18, RPS15, RPS16, RPS11, GNAI2, MORF4L2, ACOT7,
HBA2, CDK5, HIVEP2, ATP2B2, S100B, CLSTN3, CLSTN1, CDK5R2, GABARAPL3, GABARAPL1, SPARCL1, IDS, ID2, SERBP1, NGRN, PTN, PPP2CB, NUCB1, SRP9, AP3B2, MON1A, ELOB, BPHL, TRIR, F8A2,
RPL19, RPL18, RPL13, RPL15, KCNAB2, PRKCZ, PRKCG, BRSK1, BTBD8, PPP2R1A, PCBP1, HNRNPA2B1, PRRT2, C12orf57, SF3A1, ADAR, MIF, REC114, CDK9, OS9, RPS20, RPS23, RPS24, RPS26, RABAC1,
CLDND1, TMEM130, RAB5B, RPS28, RPS29, TMBIM6, SLAIN1, PCMT1, PRAF2, CBX6, PEBP1, SNX32, TMSB4X, KIF3C, RAB5C, SHISA4, EGR1, DYNLL2, DYNLL1, SST, COPS5, KLK6, RSF1, UBTF, DNASE1L1,
WBP2, WBP1, SOD1, SH3GLB2, RPL37A, BAP1, DDX24, DNPEP, SNCB, SNCG, TRAPPC1, HNRNPK, GRINA, SV2B, SV2A, BSCL2, AQP4, LAPTM4A, HSPA1A, QDPR, EDF1, ARNT2, TESPA1, MT2A, GRIN1,
ZC3H18, UBE2L3, SYN1, HDAC2, CALM2, DKK3, PSMD4, RTBDN, VPS52, CNTNAP1, OTUB1, CAMTA2, SERINC3, SERINC1, HIPK2, HNRNPC, HNRNPM, OAZ1, RPL8, RPL9, ITM2B, CAMK2A, ITM2C, ACO2, SCD,
RPL5, RPL4, RPL6, FASN, CYP2D6, BEX3, HLA-B, CPLX2, KLHDC3, SPRYD3, CYFIP2, FTL, XRCC6, FAIM2, COX5A, TRMT112, CALR, EEF1A1, MOBP, EEIG1, TUBA1A, HPCA, NPTXR, RTN1, NLGN2,
GABBR1, RPL12, PPP3CA, RALBP1, SNAP91, BEX1, BEX2, PTPN11, CALM1, MTCH1, SYT1, SYT4, SHANK1, PPT1, VGF, MAP1A, ENO1, ODAD4, SYP, SYT5, CALM3, PFN2, SIRPA, LRRC4, YWHAE,
YWHAG, YWHAB, YWHAH, YWHAQ, BASP1, CNBP, PLD3, PPIA, TF, AARS1, MAPT, SERPINI1, MAP4, MAP7, MAP2, HNRNPL, DCTN1, NUDC, KLC2, SMARCC2, CKMT1B, H1-4, MARCHF10, DDA1, RGS4,
MOG, TLE5, VSNL1, UBA52, HNRNPA0, RHBDD2, USP11, NRCAM, GLUL, PHF23, UBA1, PDP1, CTSD, THRA, B2M, ANKRD40, GRM3, NPR3, NCS1, RHOB, RCN2, GPRC5B, FXYD1, CSNK2B, NABP2,
MAST3, RNASE1, NDUFB8, ANK2, FLOT1, ENC1, DGKZ, RPL31, RPL37, CNTN2, DBNDD2, SPARC, FOXG1, PAIP2, RAB7A, UCHL1, SS18L2, GNB1, GATM, HYOU1, HOXD11, KIF1A, KIF1B, GIT1, IQSEC1,
PSAT1, EIF4EBP2, NEFH, NEFM, TMEM87A, SLC25A23, CAMK2N1, KANSL1, SPP1, NAPA, NAPB, ROGDI, PLEKHM2, B3GNT6, CDK16, CYRIA, CAP1, LARP1, SLC35B2, IFI6, WSB2, ISCU, MDM2, PSME3IP1, CRIP2,
MAGED1, ENSA, LGI3, MTURN, NPTX1, PEG3, TPPP, TNFSF4, RPH3A, CIZ1, ABCA2, P4HB, TP53INP2, TCEAL4, LUZP6, ATP2A2, TUBG1, RAC1, MLF2, ATP1A1, ATP1A2, RETREG2, FBXL16, GAP43, CDK5R1,
CANX, KRT10, CPE, ATP5F1D, ATP5F1B, ME2, ATP5PD, ERMN, TTYH3, CMTM2, HSPB1, KARS1, NAP1L5, NAP1L3, NAP1L2, TMSB10, PRPF8, DMTN, SNN, PRNP, TTYH1, CHN1, PEG10, OGDH, PRKACG,
SRRM2, BRD2, SBDS, APP, RFPL1, H3-3B, H3-3A, BIN1, PREPL, APOE, APOD, SPTBN1, MARCKS, LMNA, ATP5F1A, ATP6V0A1, LRPAP1, TYRO3, HEPACAM, MAPK8IP3, MAPK8IP2, MAPK8IP1, ARL6IP1, ARL6IP5, REEP2,
NCAM1, LIMK1, PRKAR1A, NDFIP1, CELSR2, ANXA6, CBR1, RBM8A, KRABD3, ENHO, HMGB1, CCNI, BTF3, BNIP3L, BCAS1, HLA-E, SCN3B, ARHGEF9, NSG2, USP22, SKP1, ENDOD1, TBCB, AMER2, AP1S2,
PURA, EIF3C, LAMP1, ATP6V0C, H3-4, PKM, MRFAP1L1, FGF17, GSK3A, AK1
